Cell type: Epithelial cells, Embryos
Species: Homo sapiens
Database: singleCellBase
Papers: Tracing the first hematopoietic stem cell generation in human embryo by single-cell RNA sequencing
Tissue: Embryos

Markers, PMID 31501518 (1):
- CDX2 (caudal type homeobox 2)
